Organism: Drosophila melanogaster
Source: FlyBase gene groups

Members (2):
- CG6878 (uncharacterized protein)
- CG7382 (uncharacterized protein)

Gene group: Tim23[sort]-specific subunits (TIM23SSU)
Identifier: FBgg0001912
Parent terms: subgroup of Tim23 translocase of inner mitochondrial membrane complex subunits (TIMM23)
